Disease: CNGB3-related retinopathy
Species: Homo sapiens
Database: GenCC gene-disease validity submissions
Identifier: MONDO:0100446

Genes (1):
- CNGB3 (cyclic nucleotide gated channel subunit beta 3): definitive (autosomal recessive, ClinGen) PMID:10888875 PMID:15657609
